establishment of protein localization to juxtaparanode region of axon
Macaca mulatta, Gene Ontology annotations

The directed movement of a protein to the juxtaparanode region of an axon.

Identifier: GO:0071206
Synonyms: establishment of protein localisation to juxtaparanode region of axon
Parent terms: is a establishment of protein localization
Aspect: biological process
Evidence codes: IEA electronic annotation

Genes annotated directly (1):
- CNTN2 (contactin 2): involved in, IEA
